Organism: Homo sapiens
Source: Harmonizome dataset HMDB Metabolites of Enzymes
Set type: metabolite
Association: protein-metabolite associations by manual literature curation
Measurement: association by literature curation

Genes (34):
APOA1 APOA4 APOA5 APOB APOC3 APOE CD36 CEL CES1 CETP CPT1A CPT1B CPT2 DGAT1 DGAT2 LIPA LIPC LIPE LIPF LIPG LPL MGLL MOGAT1 MOGAT2 MOGAT3
MTTP P4HB PLB1 PNLIP PNLIPRP1 PNLIPRP2 PNPLA3 PNPLA4 SLC27A1

Gene set: TG(20:1(11Z)/22:4(7Z,10Z,13Z,16Z)/22:1(13Z))
Link: http://www.hmdb.ca/metabolites/HMDB50701
